Gene set: regulation of cell cycle (GO:0051726)
Species: Saccharomyces cerevisiae
Database: YeastEnrichr library GO Biological Process 2018
Set type: genes annotated to a Gene Ontology biological process

Genes (50):
- SKM1 (putative serine/threonine protein kinase SKM1)
- SSN3 (cyclin-dependent serine/threonine protein kinase SSN3)
- TDA1 (protein kinase TDA1)
- SIS2 (phosphopantothenoylcysteine decarboxylase complex subunit SIS2)
- TOR1 (phosphatidylinositol kinase-related protein kinase TOR1)
- CLN2 (cyclin CLN2)
- SMI1 (Smi1p)
- MEK1 (serine/threonine protein kinase MEK1)
- CDC37 (Hsp90 co-chaperone CDC37)
- SSK2 (mitogen-activated protein kinase kinase kinase SSK2)
- CLB2 (B-type cyclin CLB2)
- CDC39 (CCR4-NOT core subunit CDC39)
- SPS1 (putative serine/threonine protein kinase SPS1)
- CLN1 (cyclin CLN1)
- CMK1 (calmodulin-dependent protein kinase CMK1)
- CLA4 (serine/threonine protein kinase CLA4)
- KIC1 (putative serine/threonine protein kinase KIC1)
- ESA1 (NuA4 histone acetyltransferase complex catalytic subunit ESA1)
- SSK22 (mitogen-activated protein kinase kinase kinase SSK22)
- CDC36 (CCR4-NOT core subunit CDC36)
- CLB1 (B-type cyclin CLB1)
- MKK2 (putative mitogen-activated protein kinase kinase MKK2)
- RAD9 (chromatin-binding protein RAD9)
- CLB6 (B-type cyclin CLB6)
- PBS2 (mitogen-activated protein kinase kinase PBS2)
- CDC33 (translation initiation factor eIF4E)
- STE20 (mitogen-activated protein kinase kinase kinase kinase STE20)
- SKG3 (Skg3p)
- RCK2 (serine/threonine protein kinase RCK2)
- BCK1 (mitogen-activated protein kinase kinase kinase BCK1)
- CDC25 (Ras family guanine nucleotide exchange factor CDC25)
- GLC7 (type 1 serine/threonine-protein phosphatase catalytic subunit GLC7)
- CKS1 (cyclin-dependent protein kinase regulatory subunit CKS1)
- STE11 (mitogen-activated protein kinase kinase kinase STE11)
- CLB3 (B-type cyclin CLB3)
- STE7 (mitogen-activated protein kinase kinase STE7)
- HSL1 (protein kinase HSL1)
- MET32 (Met32p)
- BCK2 (Bck2p)
- HSL7 (protein arginine N-methyltransferase)
- MKK1 (mitogen-activated protein kinase kinase MKK1)
- CMK2 (calmodulin-dependent protein kinase CMK2)
- TOR2 (phosphatidylinositol kinase-related protein kinase TOR2)
- CLN3 (cyclin CLN3)
- DIA2 (DNA-binding SCF ubiquitin ligase subunit DIA2)
- CDC15 (serine/threonine protein kinase CDC15)
- CLB5 (B-type cyclin CLB5)
- SEM1 (proteasome regulatory particle lid subunit SEM1)
- CLB4 (B-type cyclin CLB4)
- CAF120 (Caf120p)
